Cell type: B cell, Lung, Non-Small Cell Lung Cancer
Species: Homo sapiens
Database: CellMarker 2.0
Cell Ontology: CL:0000236
Papers: A single-cell and single-nucleus RNA-Seq toolbox for fresh and frozen human tumors. Nature medicine 2020 (PMID 32405060)
Tissue: Lung
Condition: Non-Small Cell Lung Cancer

Marker genes (6):
- IGHG1 (immunoglobulin heavy constant gamma 1 (G1m marker)): experiment (PMID 32405060)
- IGHG2 (immunoglobulin heavy constant gamma 2 (G2m marker)): experiment (PMID 32405060)
- IGHG3 (immunoglobulin heavy constant gamma 3 (G3m marker)): experiment (PMID 32405060)
- JCHAIN (joining chain of multimeric IgA and IgM): experiment (PMID 32405060)
- MS4A1 (membrane spanning 4-domains A1): experiment (PMID 32405060)
- MZB1 (marginal zone B and B1 cell specific protein): experiment (PMID 32405060)
